Organism: Mus musculus
Source: miEAA, miRTarBase mature

microRNAs (1):
- mmu-miR-181a-5p

microRNA set: Parm1
